RNA polymerase I transcription regulatory region sequence-specific DNA binding
Homo sapiens, Harmonizome dataset GO Molecular Function Annotations 2025

Link: http://amigo.geneontology.org/amigo/term/GO:0001163
Set type: molecular function
Association: gene-molecular function associations from curated gene annotations
Measurement: association by literature curation

Genes (11):
- BAZ2A (bromodomain adjacent to zinc finger domain 2A)
- CEBPA (CCAAT enhancer binding protein alpha)
- PIH1D1 (PIH1 domain containing 1)
- RRN3 (RNA polymerase I transcription factor RRN3)
- SMARCA4 (SWI/SNF related BAF chromatin remodeling complex subunit ATPase 4)
- SMARCB1 (SWI/SNF related BAF chromatin remodeling complex subunit B1)
- TAF1B (TATA-box binding protein associated factor, RNA polymerase I subunit B)
- TAF1C (TATA-box binding protein associated factor, RNA polymerase I subunit C)
- TBP (TATA-box binding protein)
- UBTF (upstream binding transcription factor)
- UBTFL1 (upstream binding transcription factor like 1)
